microRNA set: NONHSAG010982
Species: Homo sapiens
Database: miEAA, NPInter mature

microRNAs (95):
- hsa-miR-106a-3p
- hsa-miR-129-2-3p
- hsa-miR-129-5p
- hsa-miR-1298-5p
- hsa-miR-1306-3p
- hsa-miR-130a-3p
- hsa-miR-130b-3p
- hsa-miR-133b
- hsa-miR-134-5p
- hsa-miR-135b-5p
- hsa-miR-139-3p
- hsa-miR-140-3p
- hsa-miR-141-3p
- hsa-miR-144-3p
- hsa-miR-152-3p
- hsa-miR-154-3p
- hsa-miR-186-3p
- hsa-miR-18b-5p
- hsa-miR-190a-5p
- hsa-miR-190b-5p
- hsa-miR-199a-5p
- hsa-miR-199b-5p
- hsa-miR-19b-1-5p
- hsa-miR-200a-5p
- hsa-miR-200b-5p
- hsa-miR-200c-3p
- hsa-miR-20b-3p
- hsa-miR-216a-3p
- hsa-miR-217-5p
- hsa-miR-223-3p
- hsa-miR-23a-3p
- hsa-miR-23b-3p
- hsa-miR-23c
- hsa-miR-296-3p
- hsa-miR-299-3p
- hsa-miR-301a-3p
- hsa-miR-301b-3p
- hsa-miR-302d-3p
- hsa-miR-3118
- hsa-miR-3129-5p
- hsa-miR-320b
- hsa-miR-320c
- hsa-miR-320d
- hsa-miR-323a-3p
- hsa-miR-338-3p
- hsa-miR-33a-3p
- hsa-miR-33b-3p
- hsa-miR-340-5p
- hsa-miR-34a-3p
- hsa-miR-34c-5p
- hsa-miR-3666
- hsa-miR-370-3p
- hsa-miR-374a-3p
- hsa-miR-378a-5p
- hsa-miR-378b
- hsa-miR-378c
- hsa-miR-378d
- hsa-miR-378e
- hsa-miR-378f
- hsa-miR-378h
- hsa-miR-378i
- hsa-miR-379-3p
- hsa-miR-382-5p
- hsa-miR-409-5p
- hsa-miR-410-3p
- hsa-miR-422a
- hsa-miR-429
- hsa-miR-4295
- hsa-miR-431-5p
- hsa-miR-433-3p
- hsa-miR-4429
- hsa-miR-4458
- hsa-miR-449a
- hsa-miR-449b-3p
- hsa-miR-4500
- hsa-miR-452-3p
- hsa-miR-454-3p
- hsa-miR-4782-5p
- hsa-miR-486-3p
- hsa-miR-493-5p
- hsa-miR-495-3p
- hsa-miR-520a-5p
- hsa-miR-520b-3p
- hsa-miR-520c-3p
- hsa-miR-520d-5p
- hsa-miR-520e-3p
- hsa-miR-526b-3p
- hsa-miR-543
- hsa-miR-5688
- hsa-miR-582-3p
- hsa-miR-6835-3p
- hsa-miR-7-2-3p
- hsa-miR-877-3p
- hsa-miR-892c-3p
- hsa-miR-9-5p
